Gene set: breast mucinous carcinoma
Species: Homo sapiens
Database: Harmonizome dataset DISEASES Text-mining Gene-Disease Association Evidence Scores
Set type: disease
Association: gene-disease associations from automated text-mining of biomedical literature
Measurement: association by text-mining

Genes (11):
- SLC16A4 (solute carrier family 16 member 4)
- SLC16A3 (solute carrier family 16 member 3)
- CALR (calreticulin)
- CA9 (carbonic anhydrase 9)
- TAP1 (transporter 1, ATP binding cassette subfamily B member)
- ERBB2 (erb-b2 receptor tyrosine kinase 2)
- TXN (thioredoxin)
- PIK3CA (phosphatidylinositol-4,5-bisphosphate 3-kinase catalytic subunit alpha)
- SLC2A1 (solute carrier family 2 member 1)
- TSPO (translocator protein)
- PGR (progesterone receptor)
